Kinase: ERBB2 (erb-b2 receptor tyrosine kinase 2)
Species: Homo sapiens
Database: KEA3, mentha library
Content: binding partners from mentha

Interacting proteins (283):
ERBB2, MUC1, ITGAV, SLA, LYPD3, SUPT6H, IGF1R, SLC39A7, PAK1, YWHAQ, TNPO1, PPP5C, CD44, CRKL, SSR1, RHOBTB2, SH3BP2, MGST1, SOCS1, IQGAP1, PTK2, CSK, PTPRU, TGFBR2, CDH2,
S100A14, SHC1, EEF1G, CHN1, POLR1B, TTC9B, RECK, HSP90B1, ABL2, TIMM21, IL13RA2, PTGER3, SRC, DNAJB8, USP2, TIMM50, CISH, PKDREJ, CANX, BCAR1, PHB1, PIK3R1, LRIG1, NCK2, SH2D1B,
MLF1, HPSE, TMEM33, CUL5, ZNF622, HSP90AB1, ATP2A3, MAPK8IP2, NAT2, PTPRR, PTPN12, HSP90AA1, PTPRB, HSPA4, EGFR, TXK, RASA1, DNAJA1, PTPRA, HDAC6, NUDC, BMX, MTCH1, PKM, UNC45B,
DOK4, THEM6, SH3BGRL3, NRG1, SMAD1, S100A16, SRPK1, MEMO1, XPO1, GMPR2, VAV3, GRB7, PPP1R13B, PIN1, ANXA2, GNB1, GAPDH, SLC3A2, TLN1, COXFA4, PTPRT, ADGRB1, ACTB, ACSL3, KDELR2,
MPZL2, CD79B, SLC25A3, SH3BGRL, GRB2, APBB1, BLK, CCDC180, SLC25A1, SH2D5, RIN2, HSPA5, PTPRK, PGR, ATP6AP1, IRS4, TNS2, AP2B1, JAK2, PICK1, TEC, PTDSS1, PHF23, IRS1, PTPRG,
MATK, PIK3C2A, SPTBN4, FGR, NAALADL2, CRK, HDLBP, SSH1, APBB3, ERRFI1, DTWD2, DLG4, GRAP2, DOK6, AARSD1, PTPN3, ATAD3A, ERBB4, BLNK, PTPN11, ATP1A1, KLK5, PRDM14, STK24, CACYBP,
GNB3, CLNK, VSIG4, TNS3, BCAR3, ATP5F1C, PTPRO, DAB1, PPP2CB, BTC, CDK8, SFRP4, THRSP, CCDC88A, FBP1, SGPL1, IL6ST, PIK3R3, STUB1, ACP3, FRAT2, EFNB1, NXF1, PTPN22, TCEAL2,
UBA52, LPAR6, BAIAP3, PSAP, VAPB, PTK6, VAV1, MACROH2A1, DNAJB2, ATP2A2, SH2D2A, PTPN18, IL4R, EGF, ITK, PC, PIK3C2B, KPNB1, DNAJB6, DNAJC10, PSMC3IP, VAV2, ANXA6, ANKS1A, FER,
SURF4, PHB2, NUDCD3, PTPRJ, SYK, VAPA, STAT1, PTPRH, FRS3, CDH1, IARS1, SH2B2, CDC37, PTPN6, POLD2, FKBP5, JUP, PPP2CA, GNB2, LRPPRC, HACD3, ABL1, PTPRZ1, UBASH3B, RIN1,
PLCG2, SH2D3A, ZNF189, ESRRB, GNB4, PLCG1, CYP17A1, TGFA, OSMR, EEA1, MAP2K1, TGFB1, PSMD2, PTK2B, CTNNB1, SLA2, DHCR7, ERBB3, SHC3, MAPK8IP1, JAK1, RPS2, SHC2, BAAT, PKP2,
PTPRC, UTP18, DNAJA2, HAVCR2, STIP1, HNRNPH2, CBL, ESR1, TNFAIP2, ITGB1, RDX, TUFM, DOK1, TFRC, EZR, L1CAM, SEC61A1, CD82, ANKS1B, ZNF280C, SH2B3, CLCN6, PPP2R1A, CLTC, PIK3R2,
SLIRP, MUCL1, STAT3, HSD17B3, GLCE, CYLC2, ERBIN, FYN
